Organism: Mus musculus
Source: Gene Ontology annotations
Aspect: biological process
Evidence codes: IC inferred by curator; IDA direct assay; IEA electronic annotation; IGI genetic interaction; IMP mutant phenotype

Genes annotated directly (11):
- Tnf (tumor necrosis factor): acts upstream of or within, IDA PMID:12958312 | involved in, IEA
- Cgas (cyclic GMP-AMP synthase): acts upstream of or within, IGI with Trex1 PMID:26371324
- Ighm: acts upstream of or within, IMP PMID:9707605
- Cd40lg (CD40 ligand): acts upstream of or within, IDA PMID:12958312
- Trex1 (three prime repair exonuclease 1): acts upstream of or within, IMP PMID:26320659; IGI with Cgas PMID:26371324
- Tnfaip3 (tumor necrosis factor, alpha-induced protein 3): involved in, IC PMID:21088135
- Foxp3 (forkhead box P3): acts upstream of or within, IMP (regulates immunoglobulin production) PMID:16275384
- Pkn1 (protein kinase N1): acts upstream of or within, IMP PMID:23223530
- Traf2 (TNF receptor-associated factor 2): acts upstream of or within, IMP PMID:12958312
- Traf6 (TNF receptor-associated factor 6): acts upstream of or within, IDA PMID:12958312
- Cd40 (CD40 antigen): acts upstream of or within, IDA PMID:12958312

Further genes annotated to more specific terms (77):
Mir181b-1, Trp53bp1, Phb1, Exosc3, Mad2l2, Hpx, Prkdc, Il5, Cd28, Kmt5c, Lilrb4a, Ptprc, Galnt2, Ndfip1, Xcl1, Siglecg, Bcl6, Tmbim6, Paxip1, Stat6, Vpreb3, Il10, Kmt5b, Tnfrsf4, Pagr1a,
Rbp4, Il6, Tgfb1, Dnajb9, Tnfsf4, Pms2, Clcf1, Fcgr2b, 6030468B19Rik, Rif1, Atad5, Shld1, Btk, Il4ra, Cd86, Nsd2, Il33, Shld2, Il2, Aplf, Phb2, Ephb2, Il13ra2, Tlr9, Mlh1,
Ifnb1, Cd37, Hmces, Foxp1, Tbx21, Shld3, Parp3, Stx4a, Gpi1, Mzb1, Exosc6, Xbp1, Msh2, Il4, Mir181b-2, Ifng, Zpbp2, Tnfsf13, Cd22, Cd27, Il27ra, Slc15a4, Sash3, Il21, Supt6,
Tfrc, Il13

GO term: regulation of immunoglobulin production
Any process that modulates the frequency, rate, or extent of immunoglobulin production.
Identifier: GO:0002637
Synonyms: regulation of antibody production
Parent terms: is a regulation of production of molecular mediator of immune response
Regulates: regulates immunoglobulin production
Child terms with annotated genes: negative regulation of immunoglobulin production (15); positive regulation of immunoglobulin production (60); regulation of isotype switching (41); regulation of immunoglobulin production in mucosal tissue (2)
